# NTM1 (AT4G01540) (part 3 of 3)

Organism: Arabidopsis thaliana
Source: AGRIS AtRegNet

DAP-seq targets, PMID 27203113, continued:
ALA1, AT4G32120, AT5G48740, AT1G33550, AT5G26010, AT1G04090, AT4G00780, AT2G16810, AT4G09880, AT5G26630, AT1G64610, DVL21, AT3G06170, AT3G51530, AT3G47630, AT5G45280, SLP3, AT3G20720, MIR447b, AT3G25200, AT2G27410, TPS2, AT1G73530, NRT2.6, KCS16,
VDD, AT1G45238, AT2G23270, AT4G06614, TAT7, AT3G20820, AT4G03820, RPS13A, AT1G78860, AT1G70750, AT5G25280, CPZ, AT1G06270, AT5G24350, AT1G11070, GDC1, AT5G26190, AT1G20180, AT1G34418, AT1G24212, AT3G17675, AT4G36270, AZI1, AT4G24370, AT5G17610,
HCA2, AT1G01890, HB17, UGT76D1, OFP4, AT5G04267, CB5-B, BIO1, PUP19, AT1G27461, ABCB17, PP2-A11, AT5G27870, AT5G37125, AT1G43920, scpl20, AT1G78400, AT1G01450, AT5G28250, AT5G40130, AT5G39000, NDA2, ANAC087, AT3G29755, AT1G49750,
AT4G17505, AT5G53820, AT5G07020, THO2, FBL17, UGT78D3, AT3G45720, TPS11, AT2G05642, AT3G02560, AT1G66870, CYP96A15, AT2G18480, CSLB06, TGA1, RTFL11, AT1G69840, AT1G35330, AT4G31030, PAP28, AT2G13510, ATMS1, AT2G05320, D6PKL2, MRD1,
AT3G45120, AT3G28540, THFS, AT5G15070, ZIP5, AT4G11020, WRKY55, AT4G17150, AT3G03580, AT3G43850, AT2G16420, AT2G10440, AT2G44380, ORG1, AT4G17670, GALS3, CIPK26, AT3G49030, AT1G80620, AT1G35110, RFNR2, ECT3, AT2G05060, AT5G10970, AT5G55270,
MTM1, AT5G28870, AT4G28770, ABCG3, MRH6, AT4G02480, AT5G21030, AT1G50732, AT2G23860, HSD5, AT5G25210, AT2G09800, SDP6, AT2G23830, AT2G38510, AT5G29026, AT4G22430, AT1G74220, AT3G43251, HAF2, HERK2, AT1G28640, AT5G52901, PME1, WRKY6,
AT5G27230, NQR, GATA17, AT5G02000, AT1G33380, AT1G56720, AT2G37370, ABCC3, ABCG19, AT3G07000, AT3G36659, AT2G07360, DDL, AT2G14835, AT5G20430, AT1G23810, AT5G17630, AT1G36936, ZF2, AT4G29750, AT5G36200, AT1G31772, AT2G35130, AT5G11470, NRPD1B,
AT3G03510, AT4G32860, Fes1C, AGT2, AT4G05590, AT2G06260, AT3G42386, AT1G48405, MAC3B, AT3G45670, CYP716A2, XTR6, AT5G45240, AT1G43910, AT3G19230, AT2G28200, AT4G18650, AT3G17580, AT3G19508, AT2G28680, AT3G17890, AT4G19239, AT2G45940, AT4G06551, AT5G17740,
CRK28, EXLA1, SR34b, AT3G10240, AT5G62260, RLP49, AT3G43622, AT2G11950, SCO1, AT3G03870, AT5G19680, PGP1, AT5G57710, SULA, SD2-5, AFP2, AT1G56290, PAI3, SMC6A, AT5G39861, ARAC5, AT2G39850, AT5G56700, AT1G49730, AT5G01390,
RSH1, NAC095, AT1G65875, AT4G33400, CAM5, AT5G19165, AT2G04039, MYB72, AT5G66430, AT1G61260, AT2G25670, SDF2, AT1G69550, AT5G42950, AT1G50390, EXPA23, AT3G23180, AT1G49790, AT1G35570, AT4G26410, AT5G49665, CYP81G1, AT5G59450, AT4G27595, AT2G22210,
HVA22D, AT1G12460, HSD3, AT3G51660, AT1G21670, AT4G30450, AT3G07620, AGL17, AT1G15370, AT1G24310, UPL7, Kin3, GFA2, DIM1A, AT3G25240, AT3G24080, AT3G47230, HEMD, MORF4, AT3G31970, PKT4, AT5G60160, AT3G26935, AT3G29305, AT2G29010,
AT3G47295, ABCG31, AT5G06580, AT4G00960, AT1G36390, AIR9, AT4G00610, AT4G15040, AT4G11580, CLC-A, AT3G46500, TRN2, AT2G13230, ESM1, AT3G57460, UMAMIT23, AT3G15700, AT3G05770, AT2G34540, ABCB2, AT5G34865, AT1G75770, MPK20, AT4G04165, AT1G50120,
ACA9, bZIP58, RAT5, EICBP.B, AT4G36130, AT1G09010, DIN9, AT3G11230, AT3G10880, AT2G36550, TCP12, AT3G13594, AT1G43900, AT3G43960, CCR2, LON1, AT5G52550, AT1G04810, CYP711A1, AT4G07938, AT4G35680, AT5G20090, AT3G42390, BOR5, VCS,
AT5G32605, AT4G25300, AT5G39863, AT1G51340, sks14, BBX9, AT4G28670, AT3G30885, AFP3, PERK7, AT5G56790, AT5G44290, AT3G48140, IAA31, AT4G09647, AT4G13620, CP31B, AT5G46040, AT1G12130, CPK33, DREB2A, AT1G77420, AT3G29710, cPT9, APX3,
AT4G10390, AT3G05525, CYCA2;1, AT4G07454, AT1G31258, MEE29, AT1G73580, LEA, AT5G04010, DAW1, UMAMIT28, AT5G66660, AT1G51802, AT2G27540, AT1G20735, PG2, AT3G32060, AT1G23270, AT3G06770, TGA7, AT3G22080, AT1G50020, AT3G21960, AT1G20990, SCRL18,
AT3G58430, AT2G04520, AT4G33590, AT1G15760, AT1G04380, LQY1, AT3G42466, AtS40-3, NSP4, AT5G26286, U2.6, AT3G07510, BS1, AT2G10810, AT4G06595, AFB4, AT4G31640, SOS3, FMN/FHY, AT4G08692, AT4G30990, WRKY72, AT3G11870, AT1G24270, AT3G46650,
CKX7, AT5G62950, AT3G17500, AT2G19890, AT1G80250, FLA6, UMAMIT19, LCR35, GER3, AT4G01490, AT1G13160, AT2G42320, ADPG1, AT3G50880, ATMPK8, AT3G27030, AT2G22795, AT3G09550, AT4G06494, ASA1, PSBO1, MIR413, AT2G16535, HTA7, AT3G32112,
AT5G49138, EDA14, AT4G24550, AT3G42920, HVA22F, AT5G38130, AT3G30710, AT5G51680, AT1G72900, AT1G23790, AT1G41810, AT4G00840, AT1G06020, AFB2, AT1G13730, MED19A, LBD37, AT4G28430, AT5G59260, AT1G33050, OPT7, AT5G24790, TPLATE, SEC10, EXPB1,
AT3G53390, AT3G30380, AT4G14226, AT2G41970, IYO, AT5G03310, AT2G13274, AT5G09270, TTL1, AT2G21110, AT1G29465, AT4G14390, AT5G52270, AT3G30335, AT2G35910, AT1G17495, RLP44, AT1G75360, AT3G19430, U1A, AT1G30160, AT3G50280, AT1G66940, AT1G61360, AT4G02800,
MEE5, BNQ2, AT5G46970, AT4G06546, AT2G43960, AT5G11820, AT3G33169, AT3G15330, AT3G08670, AT1G53801, CA2, AT2G38152, PMI2, AT2G17033, AT5G35170, MOS4, AT5G45480, AT4G04110, AT1G76210, AT5G46600, AT5G23920, NFD3, TCP5, AT2G19010, NIP6;1,
AT2G13580, AT5G47380, AT2G04020, CYP705A5, AT1G54070, CLPP4, AT5G24890, AT3G17850, UTR5, AT5G46105, AT4G31320, AT5G01140, AT3G57470, AT5G23400, AT5G42690, AT4G05594, PES1, AT4G29450, AT3G42794, CAM6, AT1G53815, AT5G11870, AT3G57350, CHR24, AT2G46308,
AT1G19835, SCL30, AT3G02590, AT1G51000, AT5G28200, AT3G09405, NDT1, PIP5K2, AT1G44125, AT5G38096, AT5G16300, AT2G24800, AT5G22320, HB34, AT4G07415, RTFL8, AT1G58055, AT1G30760, AT4G29360, AT5G18740, AT1G73480, AT2G14430, AT2G23093, AT3G30418, NMT2,
AT4G14330, AT5G37460, AT1G11440, AT4G10700, AT3G10680, LPD1, AT3G15290, AT1G69485, AT2G07420, CYP71B29, AT2G33705, AT5G44530, AT5G19750, TBL9, AT5G45510, AT5G12270, FRO4, ERF71, NUDT6, AT1G77890, AT1G68620, AT2G38590, AT5G18900, AT1G69890, NF-YA7,
AT3G28170, AT3G57840, AT4G37030, AT5G33355, RIC5, GLX2-4, BT1, TBL11, AT5G37250, AT5G35205, AT5G19875, AT3G29725, AT5G29562, AT3G55590, AT5G60260, AT1G03250, AT5G55520, AT5G55640, PDF1.2c, AT3G32195, APT5, AT4G01245, AT3G13277, AT4G20420, AT1G23200,
AT3G06035, AT2G22660, ARSK1, ABCI16, AT4G13540, AT3G13010, AT1G58400, AT1G71210, EMB2820, CIPK23, AT5G06570, AT5G15180, LCR64, AT1G01310, AT4G06714, ALY4, PHB4, AT1G31730, AT1G55140, SNL5, BRXL1, AT1G61770, ML5, LUT2, AT3G01790,
AT1G58561, AT2G28120, AT1G23030, AT2G44120, CAX2, AT5G45660, AT5G22860, AT1G77260, AT3G52860, THI2.2, AT4G17210, VSR7, KU70, SAUR24, GulLO7, AT1G25430, AT2G19796, AT2G16505, AT3G48450, AT5G08650, EGL3, AT4G11160, AT1G51210, CIPK17, AT3G32896,
AT1G15060, SNRK2.5, AT2G17280, AT3G05640, AT3G30703, CYP707A1, AT4G22820, AT5G04970, AT3G47000, AT5G46150, ITPK1, RHS16, AT5G58410, AT2G10790, Phox3, BON3, YUC3, AT2G40820, PTR2, AT3G44100, HCF173, AT1G56423, AT5G50450, AT4G02655, AT4G31230,
AT5G38900, PSBP-1, AT2G34170, AT2G37440, AT3G58860, AT5G52530, SAMTL, AT3G06750, AT1G24430, AT1G56400, AT5G13240, AT3G46020, AT5G51580, AT4G11810, AT4G05593, NAC094, NSH4, AT5G31032, AT5G03640, RABG3A, DI21, ABCG1, AT5G32825, AT4G21630, NRPB3,
AT2G25760, AT5G40720, AT4G04296, AT1G29020, BTS, AT1G31940, EMB1030, AT3G26922, YSL2, AT5G18600, SQE3, AT3G32905, AGO4, AT3G26235, AT3G59620, AT4G01240, AT3G58193, GC5, AT5G55830, AT3G46890, DSPTP1, ATL4H, AT5G49780, AT1G48100, AT3G31950,
SMT3, AT4G15830, GAMMA-VPE, GNL2, WAG2, AT3G28610, AT2G07720, AT4G05160, SDG11, AT4G31620, SCL30A, AT3G51270, CYP72A7, AT1G73700, AT1G58090, AT2G32820, AT1G61688, AT1G62630, AT1G50380, AT2G20724, EMB2752, AT3G14710, RECQ4B, AT4G21437, AT5G11400,
AT2G03080, AT2G05120, AT4G27250, MLP28, AT3G49020, AT1G10810, AT2G15380, AT3G05450, DG1, LCR84, AT2G18900, AT4G09950, AT5G35780, AT3G04270, AT5G10830, AT1G48210, AT5G05280, AP3, XK-1, AT1G53440, AT5G34835, AT5G47070, AT1G32040, AT1G49690, AT1G35560,
AT1G29090, AT1G53970, AT5G28690, AT1G74490, AT3G24790, AT1G27260, UGT74F1, AT4G28790, AT1G53780, AT3G27970, AT2G10830, AT3G51930, AT4G20970, KT1, NAS4, VAMP728, AT4G31310, QRT2, AT4G14149, AT2G04400, AT5G16430, AT4G03260, AT3G05560, CNGC19, AT3G55720,
SYP42, ARA7, AL3, AT5G64220, AT3G32021, AT2G07620, CYP702A5, AT3G25270, AT4G30230, AT1G09245, AT4G31890, AT5G54661, SCAR4, RDM1, AT4G28160, AT5G62576, CYSA, AT2G30220, VSP1, AT1G66540, EMB2744, AT1G65810, AT2G07570, AT5G15120, AT5G55420,
C4H, ARI6, AT1G24388, NRPB2, AT3G30841, CW7, ACO2, AT5G56240, AT2G28730, ROF1, AT3G28412, MIPS1, VLN3, AT5G27900, AT1G07400, AT3G57950, MC3, AT5G36230, AT2G34655, EXPA17, AT1G18900, AT2G33520, A/N-InvB, AT1G54035, AT5G50020,
AT4G36945, AT5G03850, MSS1, AT3G31960, AT4G34950, AT2G29930, CSLE1, AT3G30740, AT2G31990, CAM3, UGT84A1, p24delta5, DRM2, AT5G42010, TRM30, APL2, AT1G17430, AT1G69860, AT3G16180, AT5G66816, ADC1, SUVR4, GSL11, AT5G06125, AT1G45063,
PP2A-1, MEE60, PSD3, AT5G07980, LCBK1, AT1G72850, PFS2, IBM1, AT1G04910, AT4G01390, ALMT6, HIT1, AT3G44091, EMB2421, AT1G80530, AT2G03500, AT1G23037, NST-K1, ANT, scpl46, FH3, PHT1;2, AT3G52520, AT1G51380, AT5G40690,
ICK1, AT5G37420, AT3G44840, AT1G56620, OVA4, GAE2, SAE2, AT1G58248, AT3G28790, AT3G43867, AT4G05620, AT3G12150, AT1G03830, MYB31, AT2G12060, AT2G36724, AT2G35075, AT2G04290, ABCB3, ABCF1, AT1G52090, AT2G40240, SCO3, GSTU18, AT1G74680,
CA1, AT3G29800, AT1G68810, HSP81-2, AT3G03290, CLUB, AT3G17340, AT1G09794, AT1G28080, EXPA19, AT5G10950, AT5G60610, AT3G23330, AT2G21430, AT2G34020, AT5G05310, PUB19, AT4G23580, AT3G48940, AT3G24675, AT1G56520, AT2G30300, AT3G63233, MYB17, AT2G03915,
AT1G51805, AT4G14190, AT5G54040, AT3G26265, AT2G19460, AT5G28894, AT3G48195, AT5G05600, AT3G24750, AT1G76892, AT1G26970, AT5G33898, AT1G06090, AT3G03855, SMB, CYCP4;1, AT4G01230, AT4G19360, AT5G24340, ChlAKR, AT2G30660, AT2G40250, AT3G60200, MUS81, PDF2,
AT1G77095, EDS5, ABCG26, AT1G68250, AT4G26660, AT5G04710, AT5G57345, CML11, AT5G07770, AT3G43180, AT1G05350, AGO7, CTC1, AT3G14320, AT1G13200, AT1G74510, AT1G05835, AT3G46240, AT1G31245, AT5G43570, AT4G34588, ACL, AT2G14570, EIF2 ALPHA, CYP86C2,
AT2G13363, CASP, AT5G05890, AT2G25370, SRF3, AT5G43390, AT1G33820, TDX, AT1G61420, AT5G61190, AT1G13000, AT4G17780, AT1G20320, AT2G36280, AT4G33670, ARP1, AT5G18390, AT3G46160, AT2G13125, EXPA24, MYB118, LHCA4, FAB1A, AT1G66220, AT1G68980,
AT5G50190, AT2G17043, SBT4.13, BGAL14, AT2G28605, AT4G29120, SDG38, SnRK1.3, AT4G17260, AT2G27505, AT5G15660, UBP17, AT2G25250, AT1G43040, AT5G18130, CPK5, AT2G13840, AT1G70020, AT5G54560, AT5G19210, AT2G24020, PSBY, ROPGAP3, AT1G62320, AT5G44690,
RLP20, AT3G09010, BI1, AT4G16650, AT4G15740, TBL4, CPK17, AT5G60320, AT5G34860, AT1G25520, AT3G28850, ARF2, AT5G11010, AT1G27850, PLA2-GAMMA, CYCT1;2, AT5G43960, IAA6, AT2G43600, AT1G34041, AT4G15450, RLM3, FRO1, AT3G10116, AT4G14415,
AT1G69110, AT1G78640, AT5G50460, AT3G46990, AT5G16870, AT3G10540, AT5G59240, AT3G61280, EMB3131, AT5G10770, AT2G12470, AT5G48420, AT1G11620, AT5G62960, BFT, PDE135, AT1G43781, AT2G15550, AT2G15345, AT5G36100, AT4G17480, BGLU21, AT2G05580, AT2G26850, AT1G43860,
AT4G32640, AT4G06692, AT4G14780, AT3G45330, AT5G41130, AT4G19829, AT5G28910, AT5G19480, AT3G43652, AT1G22700, SIS3, AT2G16245, AGP4, STV1, AT2G36810, AT3G29578, AT2G34730, PDIL2-3, AT2G05801, AT2G43640, AT3G28420, AT4G24290, AT2G38250, AT4G15060, SSI2,
BCS1, MIR848, AT2G04050, APR2, AT1G19310, YUC11, AT5G02960, AT3G56277, AT3G33175, POLGAMMA2, AT1G13470, SHP1, AT3G33066, AT1G21530, HSP60-2, AT2G15760, NFU1, NAC036, AT3G42700, AT5G50290, AT3G63360, BLH4, AT5G28773, TRFL3, AT4G37080,
AT3G29153, AT4G30780, HVA22E, PIS1, AT1G54575, AT5G60700, FIB, PA2, AT2G13910, CYP71B3, AT1G76994, AT1G69325, PBCP, AT1G80280, ZAT7, FLS1, AT1G64530, UBQ5, ABCG9, FD3, AT5G24510, AT2G18690, AGP19, AT3G15115, AT5G03130,
AT4G36850, AT5G20030, AT3G33187, AT3G41979, EXT3, AT1G20740, AT5G38250, AT5G60060, AT5G55150, AT3G52630, AT4G09120, PDF1.5, AT1G33340, AT3G44220, AT3G21950, AT2G12407, GMI1, AT3G63400, AT5G52552, LACS7, NUDX25, GILP, AT2G24240, XI-I, AT4G31650,
AT1G56390, AT5G64550, AT1G53550, IAA33, AT4G14730, AT3G15860, AT1G57565, AT5G52750, SNG1, CDI, AT5G41580, SRG1, iPGAM1, AT2G03980, PRK3, BAM1, TRN1, AT1G42700, AT1G16080, ABCB19, AT5G42120, UPL4, PPT1, ABCG2, AT1G74458,
AT1G31450, AT5G62623, ABCB12, AT1G06630, AT5G24710, RR20, RecQl3, RAP2.4, ABCG17, DDB1A, EBS3, SMT2, AT5G10350, emb1579, AT1G21525, AT3G58930, AT5G63020, AT3G51760, AT1G67580, AT5G33533, AT3G10439, MYB84, YLS5, SYTB, AT5G01790,
AT1G27470, AT3G05602, AT1G38430, AT4G06619, AT2G21655, RR16, AT1G80140, AT5G28776, AT2G25990, AT4G02660, PNG1, AT3G28190, AT5G02360, PRA1.B3, IBR10, G2484-1, ABCA8, AT2G31271, AT1G73320, ML3, AT1G36880, AT1G61060, AT5G09672, AT3G62620, AT4G06744,
AT5G17760, UBC30, AT1G30910, TAP38, AT5G22200, AT3G09570, AT5G54375, AT3G59340, AT2G36290, AT1G27690, JAZ5, AT2G41870, AT2G13940, AT2G05914, AT1G72460, AT2G20050, TRM17, PAC, AT1G01210, RXF26, AT3G10980, AT5G25290, CXE5, AT4G10910, AT1G50660,
AT1G48290, LOX5, AT5G62890, AT5G48800, AT3G24670, AT4G39280, ACBP1, AT3G09020, AT5G63180, AT3G20541, AT2G41930, AT3G05170, MUR1, AT3G32964, CYP71B12, AT5G42850, ATR2, MYB98, AT2G13300, AT2G28580, HB31, ACT7, GSTL1, CRK32, AT3G25610,
AT2G15420, ZIGA4, RAS1, AT5G45880, XTH32, AT1G73760, AT4G22415, SLAH1, AT1G35625, AT4G12423, AT3G51150, GH9B12, AATP1, AT1G65010, AT2G10530, AT5G02850, AT5G17190, AT4G30050, PYL6, AT3G05180, AT3G52500, AT2G37290, GRP3S, AT2G44925, AT2G11240,
MIR778, AT4G19985, AT4G26620, OTP85, AGG3, AT4G28140, AT2G03565, AT1G17850, JAZ11, AT5G26150, AT4G15430, AT2G06170, DYL1, DMS3, AT3G50710, WUS, CAP1, AT5G18910, UGE5, AT3G58150, AT3G46350, FKBP53, AT3G32130, AT2G20030, SAUR22,
AT5G45950, AT5G04800, AT4G24070, EGY1, AT1G51540, AT4G35263, AT1G26450, AT4G29070, AT1G10747, ACA11, AT5G16070, AT5G26770, AT1G25240, AT3G16800, AT1G55450, AT1G53450, AT5G06670, AT5G34770, FTSH12, AT5G58412, AT1G63105, AT4G07932, COR27, DAR4, AT4G09170,
AT4G26542, AT4G32050, MHK, CYP81D3, AT3G29220, TBL33, CYCD3;2, ARASP, HTH, AT1G25530, AT2G12330, AT3G28855, PnsL1, AT3G49630, AT4G37710, AT5G41761, NCS1, ACC1, AT2G10150, PEL1, AT3G03400, CLPS3, AT3G51940, AT5G57060, AT5G25920,
PRR7, RMA2, AT1G56540, AT4G19820, MIR162a, AT5G45120, AT1G17350, AT3G42350, AT1G33220, AT4G08596, AT1G62780, AT5G28190, MYB4R1, ABCA4, AT5G11840, AT1G23840, AT5G64430, AT1G56150, AT2G32110, SULTR3;5, AT4G38840, AT3G13770, GDU7, AT1G68905, CXE18,
AT3G56891, AT1G76460, AT2G12462, AT5G24070, AT4G33700, AT4G16030, PnsB5, ZCF125, AT2G38970, MIR400, AT1G11810, AT2G19740, AT5G26790, AT3G62320, RLM1, AT2G32630, AT2G17060, AT1G74010, AT2G04220, PP2-B8, KEA3, LGT9, AT5G34581, hemf2, PRK6,
SCPL15, AT3G30813, AT5G28145, AT1G56230, AT1G49200, AT2G45920, AGP10, AT2G20320, AT1G48280, TH8, AGL12, CSA1, AT2G25220, AT1G30390, AT1G55550, AT5G37160, LCR16, AT5G39365, AT1G10340, AT1G05090, AT1G59790, AT1G19260, AT5G49800, DOF6, PUB22,
AT4G11670, AT2G01780, AT3G16175, AT3G44380, AT1G50930, AT2G44798, AT5G54450, TBP1, THA1, RBL, AT2G29150, RL5, AT3G10912, MYB59, AT4G19740, AT2G06040, NET4B, AT2G26511, ALE2, AT4G06708, CAM2, AT3G15080, AT5G49680, TS1, AT1G67700,
NUDX14, MIF3, AT1G21660, AT1G06580, AT4G12600, AKN2, CID9, AT5G31637, AT1G79090, AT2G30190, AT4G30490, AT3G14220, GILT, AT2G37960, ARI13, AT3G46610, AT2G03972, PIRL4, WIT1, NTMC2T6.1, AT1G22080, AT3G30214, AT3G43200, AT1G33710, ACS2,
AT5G29029, AT5G48690, AT5G38340, AT3G31358, AT4G12432, AT2G01840, AT2G01460, ARPN, DPB2, ATI1, AT1G41835, ABCG8, AT4G04120, GALS2, VGD1, BRX-LIKE3, AT3G19460, GIS, AT4G10450, AT4G22240, AT5G62627, RAC10, AT4G34310, SEC1B, AT3G14820,
XYL4, AT2G11350, BRG3, AT1G58150, AT3G15090, AT2G24680, AT3G23060, CSLA02, HT1, GLN1.3, AT4G14103, CBL7, AT3G42432, AT4G19240, AT5G25500, AT1G45000, ROPGEF13, MOM, Nek7, TRXF2, AT5G58840, emb2411, STO, AT1G79600, AT1G71500,
Hrd1A, AT3G29410, AT5G36290, CYP71B28, AT3G50210, XTH16, ABCI13, AT5G52055, AT5G09880, NRPA1, AT5G47540, AT3G62950, ATRX, AT2G41250, AT1G13145, AT4G18660, AT1G46192, AT5G41310, PIR121, AT1G65481, ELM1, NET2B, AT3G01400, WIP3, AT4G12090,
AT3G06530, AT5G10340, UAP56a, AT5G41300, REV3, BXL2, NOF1, WIH3, AT1G16225, AT3G28650, AT2G22270, AT4G36700, POK2, AT3G60110, AT4G26130, AT3G01322, AT1G49100, AT1G67470, AT2G36950, AT1G71810, AT3G05327, AT2G35430, FKD1, AT4G14200, AT1G21500,
AT1G30860, AT3G13432, LAS1, AT1G75210, AT1G77780, AT2G01023, ATOBGM, SUVH9, AT5G31412, AT1G27270, MYB305, AT1G20770, MAPKKK9, MVD1, MIR167d, PSK2, CYL1, AT3G04890, AT4G04290, FTIP1, RNR1, GAUT2, AT5G28545, AT5G06420, AT3G09830,
AT1G42350, AT5G15000, RPN12b, SPL12, AT5G56990, AT1G50760, XTH30, AT2G20230, SNRK2.3, PMT1, BGLU27, NET2D, PRA1.G2, NOP56, AT2G01900, GRF10, AARE, AT4G12220, AT5G12100, AT2G44995, HIR1, AT2G20690, AT5G44345, NAC014, AGB1,
PDF1, PDE247, SCC3, AT2G17460, LCR15, ABCC10, AT4G16230, AT5G45428, AT5G41765, ALAAT2, AT1G10419, AT4G13120, ENP, AT1G16905, AT3G44035, AT5G38960, TOP3A, GCT, ETT, AT2G07788, AT1G69572, AT3G54460, AT1G45545, AT1G32763, AT4G03250,
AT5G35940, AT2G14095, NPH3, AT5G42640, AT2G27940, AT5G12940, EDA41, AT4G12240, GAD5, AT4G38950, AT4G01460, AT5G17080, WOX2, AT4G28230, AT4G39290, AT1G51890, AT1G29160, NAC083, AT4G10420, AT3G27965, AT4G12100, AT5G06520, EIN3, CID13, AT5G51670,
AT1G47317, AT1G58320, AT5G29602, PLDDELTA, AT4G14370, AT1G31550, SIGE, AT4G13600, AT4G11610, SWI3A, AT5G56770, AT3G45480, PAC1, AT2G28315, FH19, GH9B1, PUM20, AT3G22030, LAF1, AT1G72780, AT3G42727, PFD6, AT4G29640, VDAC4, GATA20,
AT3G24612, AT4G01780, AT3G15520, AT3G28153, AT1G66810, AK-HSDH II, MYB83, AT1G36732, AT2G47740, JMJ14, BCAT-1, CRK27, AT2G23710, AT1G66260, AT1G42120, ABCI12, AT3G15610, SPL7, AT1G27595, AT1G11915, AT2G03958, AT2G06780, AT3G43750, AT4G12900, AT4G06570,
AT3G25430, AT4G31980, AT4G28440, AT5G56880, AT1G59550, PEX19-1, AT4G32950, AT1G32910, NAC082, AT2G43500, ABCG23, EXL2, AT3G50030, AT3G08530, AT3G23930, TSK, EPR1, AT3G29783, AT5G01440, AT4G14320, ACR5, AT5G10980, AT1G07460, AT2G36770, EC1.4,
AT3G46080, MTACP-1, AT1G01630, PUM13, AT4G19380, AT1G24420, WAKL7, AT2G05350, GPDHp, AT3G03680, AT5G30495, AT5G39533, RPT4A, AT1G43997, AT4G22720, ZFP3, AGP1, AT5G04235, AT4G29710, MYB79, AT1G29475, TET5, AT4G23915, AT3G25450, AT1G57660,
AT5G51080, AT3G28020, IMPA-5, TRM4, AT1G78940, NPH4, AT5G39410, AGP21, AT2G40390, AT2G20625, CRK23, AT1G24650, BGAL10, AT4G20730, LBD14, APK1A, AT1G67650, PP2-B2, AT3G51400, AT1G32880, CYP708A2, LCR5, AT1G77750, AT5G45170, AT4G11700,
AT5G47530, RBP45A, LCR67, CYP86C1, AT4G05370, STP9, SUMO3, UBC25, AT2G44580, AT1G52130, AT5G13230, AT1G68710, scpl30, AT1G51910, AT1G34110, GLYI8, UTr7, AT1G67856, AT3G44270, AT2G24760, BBX30, AT1G40470, AT5G30380, AT5G57170, WOX4,
AT4G03450, AT1G15200, AT3G21080, AT5G63130, AT5G18780, AT2G03740, CAB1, AT4G12915, AT5G14990, CWINV5, DIN4, AT2G23700, AT5G04980, AT5G10110, RALF1, A/N-InvA, AT5G54130, CPC, DREB2B, AT1G32583, AT5G47690, MYB86, TTG2, AT4G39675, SUS4,
AT5G32925, AT3G29034, AT4G17100, PAB3, AT1G72270, AT2G19910, AT5G36160, AT5G13090, AT5G35353, AT2G33847, AT2G26440, AT5G10900, SIP2, AT3G10750, SULTR1;2, SGP2, HB4, AT1G13920, AT3G18680, AT3G52050, CNX1, CPK34, AT2G17740, AT1G42220, AT1G76590,
AT5G01720, AT3G02250, AT2G25310, AT3G46490, AT4G39880, AT1G07190, CESA4, AT3G52530, AT5G08630, AT5G02385, MAKR3, AT2G13700, AT1G20810, ALDH10A8, AT5G03460, AT1G75920, AT5G37475, TT7, AT2G40095, ZPR1, PPC1, AT3G13228, AT4G11800, AT4G16580, AT5G60070,
AT4G02317, AT2G03960, IAMT1, Prx37, DLAH, AT4G29990, MIR165a, AT5G42470, PP2C52, RR13, KT2/3, AT3G42714, AT1G78520, AT1G16500, F8H, AT4G17700, AT4G13955, TZP, AT2G21570, AT4G30180, AT1G51035, EB1a, SPP2, IDD5, QWRF4,
AT3G59320, AT3G45220, AT3G62850, TOP1BETA, AT1G44094, AT2G06910, AT5G25070, AT2G19090, G18F, HDG4, PGR7, AT1G52750, AT1G69523, AT5G44990, AT1G50920, PARVUS, AT1G76280, EMB3012, AT5G54210, AT5G07810, LHT1, AT3G23300, BUD2, AT2G17160, AT2G39650,
CYP702A8, AT3G44713, AGL101, AT3G46901, AT4G24530, AT1G64270, AT3G58290, AT1G56710, KDTA, MAF4, AT3G59070, UNE2, AT4G16935, AT3G28223, CSLG1, AT3G21620, NUC, AT1G44160, AT2G36325, AT4G32960, ATCSLA15, AT4G05540, AT1G49470, AT1G15790, AT5G41780,
RPA70C, AT3G24360, AT2G34610, AT3G07870, AT4G08076, AT1G60060, AT3G21130, CB5-D, PSAH2, AT3G28510, AT2G17500, ATBFRUCT1, CRF3, AT4G29590, BIM3, NSH3, SPL2, AT3G29636, PAP25, AT4G10596, ARA12, LARP1c, SPL, AT2G35615, WPP3,
AT4G12540, AT4G35733, PRA1.F1, IPT2, AT3G27550, DPL1, AT2G34355, AT2G33490, AT1G65180, AT4G06635, MAP2A, AT5G04730, SAM-2, AT5G47570, AT3G26700, AT3G58820, AT4G27640, CIPK3, ALDH3H1, AT5G03620, PBS3, HCT, AT4G25980, ABCD2, AT3G62820,
AT3G59230, CYP705A21, AT2G28085, AT5G40000, AT1G19086, TK1b, AT2G16110, AT2G26600, AT2G05995, AT5G06050, PUM8, AT5G57565, CAT3, LCR75, SUVR2, AT5G15940, AT1G20060, AT1G21580, AT5G61750, HB-2, AT3G16330, AT1G44080, CAX4, AT3G15940, MGT5,
LCR73, RWP1, AT1G18485, FLS2, bZIP42, AT4G34215, AT5G16100, AT4G23500, AT1G74140, UBC5, AT4G01533, AT2G37160, AT1G70480, AT3G55020, MYB21, AT1G75530, AT5G63710, AT5G66580, AT3G18510, APEM9, ALA2, AT1G63570, AT1G63010, AT5G35375, AT4G17080,
AT2G42470, AT4G00270, AT5G41110, EMB3111, PSAH-1, CSN5A, AT3G33565, AT3G53470, AT2G43890, DUF 10, AT1G63100, CIPK21, AT4G18450, AT4G06534, HSP90.1, NVL, TFIIB, AT2G41000, AT5G03880, A/N-InvD, SPL11, KP1, APO2, AT3G10020, ALDH6B2,
AT3G13225, AT5G06740, AT3G21120, AT5G29890, FEI1, AT3G47330, AT2G05810, UMAMIT15, AT3G01410, AT2G28810, AT1G63360, AT4G10370, ARI16, AT5G32513, AT5G03668, AT5G26848, AT4G07806, TBL23, AT3G28040, FRO8, AT4G07730, AT4G25620, RER1, AT1G58245, AT5G25400,
AT3G54750, GRF4, AT4G17900, AT5G35510, PTR4, AT1G20875, AT4G30770, AT5G44360, AT5G32345, WAVE2, AT2G21920, KCR2, AT1G31040, ADS1, AT2G01820, AT5G27345, AT5G26731, AT5G07340, AT5G42740, AT5G15400, NF-YC11, AT2G21550, LACS8, AT2G05420, AT3G28216,
AT2G15765, IRX1, AT2G30380, AT5G55510, AT2G19420, AT4G29890, AT3G50430, MLO4, AT1G48422, NHX6, AT1G76700, AT3G33058, UBP5, AT2G40802, AT4G21060, AT2G25605, AT3G49520, AT4G17000, RIC3, AT3G33118, UGT71B5, PUM7, AT2G15110, MBD11, AT3G19390,
PTAC5, AT1G70100, PGSIP3, AT1G29220, FUG1, HSL2, SMG7, AT2G17760, XIE, AT1G58410, AT4G17470, AT5G13210, ABCG28, GSTU10, AT5G13140, PHB1, AT3G62730, AT5G48835, RBL5, AT3G28160, p24beta2, PSAE-1, AT1G73780, AT2G18196, RDR1,
NCED9, MLO12, WRKY46, ARG1, AT3G08570, AT1G34470, AT5G15340, MCA2, AT1G23040, MAP70-4, AT1G14390, AT4G20080, RLP43, AT1G64330, AT3G43357, AK-HSDH I, AT5G20181, AT4G03530, AT3G39230, AT5G31821, ATCSA-1, AT1G49260, AT3G12835, AT5G28780, AT5G34945,
AT4G06488, MYB5, AT2G24310, AT3G45390, AT1G19000, AT5G39370, AT2G30310, AT3G43425, ENDO3, AT2G10930, AT3G45935, AT1G01080, PRAF1, AT1G33420, AT3G26720, AT1G68220, AT1G60460, AT5G35400, AT1G48400, AT3G17050, ATBET12, JAL23, AT5G38240, AT3G30220, CYP710A1,
PDE331, AT1G56630, SCL28, AT5G18160, AT5G22850, AT1G02650, AT3G03360, AT5G18220, ABCG18, SUP, SSL2, AT2G02570, XIK, AT4G39830, LSMT-L, DGAT3, AT3G16850, AT3G43240, CAM4, FMO GS-OX1, AT5G28935, AT5G25265, AT4G22390, AT1G78170, ELP1,
STP6, AT2G20784, AT3G52955, UMAMIT6, AT1G15810, AT5G28920, NIG1, JOSL, AT3G44810, AT2G13080, AT5G23760, AT3G15960, AT3G08505, AT4G29240, AT5G46580, AT5G60170, LPP3, AT1G72410, AT2G39000, AT3G54823, AT5G22270, STP14, eIF6B, AT2G20670, AT2G32340,
AT5G17270, AT1G48440, AT2G29770, AT1G05220, AT2G22960, PUM16, GATB, AT5G38212, AT2G33796, KRP6, AT1G52330, AT3G22415, TPR4, AT5G28160, AT4G05592, CBL2, EMB2771, NAC047, AT1G49150, AT4G19520, DAU1, AT5G56368, AT1G20750, HA6, AT3G55050,
SULTR1;3, AT2G21210, PLDALPHA3, AT2G01440, BGAL15, AT5G32070, WAVE5, bZIP43, AT1G48990, Cand3, AT4G26710, AT2G03913, AT3G12650, AT1G62010, AT2G19290, MLO6, JAZ1, AT4G03740, AT2G41150, AT5G44350, AT2G21720, AT3G12587, AT1G74730, AT3G29185, UGT76E2,
AT5G31314, AT1G76820, AT3G23420, AT1G28390, AT1G19240, AT1G74770, MYBR1, AT5G53590, emb1211, AT2G07510, AT1G63200, ATE2F2, EMB3126, AT4G22280, AT4G22900, AT4G22265, RSH4, AT3G44805, AT2G24380, GUN1, AT2G18162, AT1G43666, AT4G09190, AT1G29025, AT4G14368,
AT1G22600, AT4G08025, DFD, AT2G29320, AT1G53233, AT2G33850, AT5G11242, AT3G31317, UMAMIT30, LHCB4.3, AT4G06556, AT3G29175, AT2G40260, DHDPS1, AT5G37130, AT1G59675, AT4G37250, AT1G33660, AT5G22090, AT4G03292, TCL2, AT1G52470, AT4G35820, NEK5, SAUR9,
AT3G43090, AT1G70280, XIJ, AT3G06150, AT5G14470, AT5G06260, AT3G10930, AGT, THH1, AT5G42490, AT1G60000, NAP12, AT1G47271, BBX29, AT5G27480, CHX25, AT4G02210, RGF6, RTFL9, AT5G43745, ALY3, AT1G67720, AT4G18030, AT4G13840, AT5G35341,
MBF1C, AT2G10617, AT2G05765, AT3G27865, AT5G40490, AT4G39753, AT1G74910, CLPS5, LCR33, ERF1-2, AT3G49200, AT3G19620, AT3G42181, AT2G05400, AT1G72180, AT3G18845, AT1G41860, AT5G16010, AT5G63630, AT1G67865, AT3G11310, AT1G07920, AT3G50550, AT1G08400, AT1G15730,
AT2G29995, AT1G51030, MEE57, GRF8, JAL34, AT5G14890, NET1C, AT2G01130, AT3G07820, AT3G10120, AT1G17600, AT3G21338, AT1G43140, EIF2 GAMMA, AT3G07270, AT4G10030, AT1G49250, AT3G57785, AT3G26483, AT4G08750, PAP7, PYR6, AT1G08790, AT2G35605, AT2G04080,
AT1G46696, AT1G07440, AT5G28210, AT1G35735, AT4G30640, AT3G19002, SFP2, AT3G61320, AT4G13110, CRH1, EIF2, AT1G64680, CYP721A1, MYB36, ACBP2, AT5G54420, MYB3R-4, ASP2, AT2G25697, AT4G14480, AT2G13146, ABCA5, AT5G38520, AT3G22970, AT4G08032,
ECA3, AT2G31390, HAT14, RS3, AT3G61389, AT1G01390, AT2G41705, AGL97, AT4G25235, AT2G35820, AT5G54480, AT1G33020, AT3G29060, AT5G28850, MIR838, AT5G42560, SCRL23, AT1G62500, AT3G07250, GSTU23, PUT5, AT4G37130, PEX3-1, AT3G49640, RAP2.6,
AT1G09400, AT4G21650, AT4G10507, AT4G12490, RABA5E, EHB1, AT5G34840, AT3G19940, CAT2, AT3G55600, AT5G27850, LSH6, SAUR75, AT3G06280, AT4G06716, AT2G23808, CYP78A5, AT5G06165, AT1G10610, AT1G35340, AT4G16745, AT1G35663, AT3G56740, RCK, AT5G28469,
FIP2, YUC4, AT4G34770, EXO70H3, AT5G39581, SPIK, MAN6, AT4G34450, AT3G42540, AT4G37235, AT5G49120, AT1G23680, AT3G23145, AT2G12670, AT2G24110, AT5G28240, AT1G47300, AT4G26170, AT2G04800, AT2G28490, ERL2, GPAT6, AT1G68230, AT4G06487, OLEO3,
AT2G18190, REN1, VSR3, SUMO2, AT3G60647, AT1G51020, AT3G09863, BBD1, AT3G21460, AT1G43010, CYP704A1, AT4G19191, APL, AT3G05415, AT5G28824, TET11, SEC6, AT3G43715, NRT1:2, GH3.4, CCP2, AT4G09580, AT5G28760, AT3G54390, AT2G40360,
scpl16, DUR3, AT2G01010, CM1, SEOa, HCS2, AT4G13860, AT2G43871, SPL10, BXL3, AT5G23180, ATCSLA09, AT1G47900, ROT3, AT4G35905, AT2G39170, AT1G27660, AT2G06480, CK1, AT3G43690, AT5G05010, SERK5, AT2G01790, AT5G18760, AT3G42645,
AT3G21910, AT5G28865, MAK10, CYP59, AT3G44093, AT1G50790, AT4G35160, FAD2, CHX2, AT1G47625, AT5G46915, CSLG3, AT1G35830, AT5G10235, AT4G14225, AT5G46780, AT2G36920, AT1G06700, AT2G13170, AT5G20870, NRT2.3, PHR1, AT1G09665, AT2G33890, AT5G59050,
ROPGEF9, AT5G48110, MYB15, ALD1, AT3G25460, WRKY20, AT5G03110, scpl18, LCR3, AT5G09800, AT5G22720, RABA5a, GATL10, SR1, AT3G24070, AT2G35570, SHOC1, AT2G24130, AT5G37650, AT3G43830, AT3G46800, AT3G02480, GH3.3, AT2G28010, AT1G32360,
AT1G42655, AT5G64341, AT5G12085, RHD4, TAF12, HXK2, AT5G44680, HSFA9, GGPS4, TIFY10B, AT1G33950, AT2G28400, SAC51, AT1G45015, BG3, AT2G01810, AT2G39640, AT5G53410, AT3G01015, ETFBETA, AT1G64850, MLO10, ETC1, MIR156e, AT5G09850,
AT2G28270, AT3G19055, AT5G13400, SIG4, AHP4, AT5G54206, AT1G37120, MAP65-8, AT5G22730, PERK15, AT1G60075, UGE1, AT3G01890, ANAC026, GATA29, VOZ2, AT3G61826, AT1G67250, RPN5B, VAB1, ACR11, ACP4, AT2G24750, AT1G56040, AT3G25545,
AT3G27540, NADP-ME1, AT2G42660, PUB54, AT1G62310, AT3G43270, AT4G30500, AT5G46130, CPUORF7, AT5G38396, AT5G16030, AT5G34839, AT1G80450
